Organism: Saccharomyces cerevisiae S288C
Source: Gene Ontology annotations
Aspect: biological process
Evidence codes: IGI genetic interaction; IMP mutant phenotype

Genes annotated directly (11):
- RPD3 (histone deacetylase RPD3): involved in, IMP PMID:10388812; IMP PMID:10512855; IMP PMID:19372273
- RXT2 (Rxt2p): involved in, IMP PMID:16286008
- FKH2 (forkhead family transcription factor FKH2): involved in, IGI with FKH1 PMID:10747051; IMP PMID:10747051
- CTI6 (Cti6p): involved in, IMP PMID:16286008
- WTM1 (transcriptional modulator): involved in, IGI with WTM2 PMID:9234739; IGI with UME1 PMID:9234739
- SAP30 (Sap30p): involved in, IMP PMID:10388812; IMP PMID:16286008
- WTM2 (transcriptional modulator): involved in, IGI with WTM1 PMID:9234739; IGI with UME1 PMID:9234739
- SDS3 (Sds3p): involved in, IMP PMID:16286008
- PHO23 (Pho23p): involved in, IMP PMID:16286008
- SIN3 (transcriptional regulator SIN3): involved in, IMP PMID:10388812
- DEP1 (Rpd3L histone deacetylase complex subunit DEP1): involved in, IMP PMID:16286008

GO term: negative regulation of silent mating-type cassette heterochromatin formation
Any process that decreases the frequency, rate, or extent of heterochromatin formation at silent mating-type cassette.
Identifier: GO:0061186
Synonyms: negative regulation of chromatin silencing at silent mating-type cassette; negative regulation of silent mating-type cassette heterochromatin assembly
Parent terms: is a negative regulation of heterochromatin formation; is a regulation of silent mating-type cassette heterochromatin formation
Regulates: negatively regulates silent mating-type cassette heterochromatin formation
